Transcription factor: PHF1 (PHD finger protein 1)
Species: Homo sapiens
Database: ChEA3 tissue library, pancreas
Content: genes co-expressed with the factor in samples of this tissue

Co-expressed genes (300):
USP20, CORO7, AKAP8L, SGSM2, IL17RC, RALGDS, CFAP410, TFEB, UBXN6, FBXW4, ZNF862, PLEKHM2, ZER1, TESK1, TMEM175, FHIP2B, CAMTA2, MAU2, CUL9, FRS3, SLC39A13, ZNF513, AKAP17A, CRTC2, DTX3,
ZNF76, MAN2C1, RING1, AGAP3, PARP6, LEMD2, ACAP3, NXF1, ZNF358, ZNF316, WHRN, FBXO31, SGSM3, ZFYVE27, PLPPR2, TP53I13, POU6F1, NISCH, ZSWIM8, RFNG, PER1, ARSA, YJU2B, TLE5, CLASRP,
STIMATE-MUSTN1, FCHSD1, ZNF775, APBB3, MEF2D, TMEM259, PPP2R5B, TSPOAP1, KIFC3, ECHDC2, WDR13, SHFL, SH2B1, GGT7, CXXC1, SGSH, CHKB, XAB2, TYK2, SNED1, AP1G2, PLEKHH3, ARFGAP1, TBC1D9B, TLE2,
SAFB2, HDAC5, FBRS, NPDC1, MTSS2, POLM, AHDC1, FAM3A, THRA, PIM3, RGS11, NPEPL1, TMUB2, TECPR1, MIB2, AGAP6, DENND4B, PLA2G6, SDR39U1, AHSA2P, MAPK8IP3, PCIF1, SIN3B, NUMBL, TUBGCP6,
TOM1, TBC1D17, GLIS2, ZSCAN18, NUMA1, KRABD3, PKD1, ZGPAT, MLLT6, SPSB3, FLYWCH1, EML3, RAB11FIP3, LENG8, PTOV1, TTLL3, ATN1, TNS2, NPIPA1, RUSF1, ARHGEF10L, RP11-291L22.9, TSC2, SLC25A28, SCRN2,
SELENOO, KCTD13, DUSP8, ZBTB17, SHC2, SH3GLB2, FAM193B, RGL2, CIC, CROCC, RAB11B, WBP1, PKD1P6, BBS1, MLXIP, PI4KAP2, INPP5E, ATG16L2, AP3D1, CDK9, GABBR1, RP11-514P8.6, ZDHHC1, ZNF335, CUEDC1,
CDK5RAP3, HPS1, KLC2, URGCP, FHIP1B, SYNGAP1, ZFTRAF1, AC093838.4, SNRNP70, DPP7, WASH2P, SUN2, RAB40C, ZNF783, BCL3, HGS, ABCA2, SPPL2B, MED24, METTL25B, ATG4B, RHOT2, HIP1R, DUS1L, PPP1R12C,
CPLX1, TUBG2, PNPLA2, COQ8B, PNPLA7, MZF1, TAFAZZIN, PLXNA3, FCSK, PHYKPL, GGA1, CDK10, PCED1A, CLCN7, FBXO41, IRF2BP1, TRMU, FASTK, ACADVL, ULK3, UCKL1, ANKZF1, COG7, CPT1B, PRPF40B,
DNAJB2, DNM1, PLEKHM1, PICK1, WASH7P, LDB1, GTF2IRD1, DXO, FAAH, GET4, MCOLN1, WASH6P, HEXD, PACS2, AGER, LRSAM1, DMAP1, HDAC6, SLC26A11, DMPK, RP11-1212A22.4, DGKZ, SH3GL1P3, ADAMTS13, ZNF205,
FOXP4, CSNK1D, HSF4, RP11-274B21.3, TJAP1, CCNL2, MNT, KATNIP, TEPSIN, ACCS, ABHD17A, CSNK1E, LRP5L, RUSC2, ARHGEF1, WDR6, CAPN10, HDAC10, C2CD2L, NFATC4, GRAMD1A, DOCK6, MIGA2, RAI1, NEIL1,
PILRB, ZMIZ2, AMPD2, MT-ATP8, MXD4, PI4KB, INTS11, PTPN23, CLK2, RNF220, DLGAP4, FZR1, TCIRG1, BAIAP3, KMT2B, ZBTB48, RP11-949J7.8, CTBP1, DDR1, RP5-966M1.6, FBXW5, ANKRD13D, R3HDM4, SLC49A3, DENND6B,
ABTB1, CCDC57, CENPT, ACTR1B, TRAPPC14, SLC25A29, MBD6, MAP2K7, TBX2, GNA11, ARHGAP33, MT-ATP6, LRCH4, LMBR1L, TNFRSF14, VPS39, TRADD, RFX1, IDUA, NAA60, D2HGDH, LRRC14, WASH3P, RNF126, VPS28
